# TBX1

Organism: Homo sapiens
Source: miEAA, miRTarBase mature

microRNAs (3):
hsa-miR-484, hsa-miR-1180-3p, hsa-miR-744-5p
